GO term: parallel fiber
Species: Mus musculus
Database: Gene Ontology annotations
Description: A parallel fiber results from the bifurcation of a cerebellar granule cell axon in the molecular layer into two diametrically opposed branches, that are oriented parallel to the long axis of the folium.
Identifier: GO:1990032
Parent terms: is a axon
Aspect: cellular component
Evidence codes: IDA direct assay; ISO sequence orthology

Genes annotated directly (3):
- Atp2b3 (ATPase, Ca++ transporting, plasma membrane 3): located in, ISO
- Caps2 (calcyphosphine 2): is active in, IDA PMID:19238500
- Dab2ip (disabled 2 interacting protein): located in, IDA PMID:23326475
